Relations of Homo sapiens PRKAR1B in curated interaction databases, through Pathway Commons

PRKAR1B interacts with AARSD1 (BioGRID) [PMID 33961781]; AKAP1 (BioGRID/HPRD) [PMID 12634056]; AKAP11 (BioGRID) [PMID 33961781]; AKAP14 (IntAct/BioGRID) [PMID 32296183]; AKAP7 (IntAct/BioGRID) [PMID 32296183, 33961781]; ANKS1A (BioGRID) [PMID 32296183]; AP2M1 (BioGRID) [PMID 26186194, 33961781]; ATP1A4 (BioGRID) [PMID 33961781]; BAG3 (IntAct/BioGRID) [PMID 32296183]; BAG6 (IntAct/BioGRID) [PMID 32296183]; BCAT1 (BioGRID) [PMID 33961781]; BMP1 (BioGRID) [PMID 33961781]; BOD1L2 (IntAct/BioGRID) [PMID 32296183]; C17orf78 (BioGRID) [PMID 33961781]; C6orf141 (IntAct/BioGRID) [PMID 28514442, 33961781]; CALU (BioGRID) [PMID 22863883]; CAMSAP1 (IntAct/BioGRID) [PMID 32296183]; CBX8 (IntAct/BioGRID) [PMID 32296183]; CCDC103 (IntAct/BioGRID) [PMID 32296183]; CCDC187 (BioGRID) [PMID 32296183]; CCDC32 (BioGRID) [PMID 33961781]; CDC37 (IntAct/BioGRID) [PMID 32296183]; CDC42 (IntAct) [PMID 21311754]; CDKN1A (IntAct/BioGRID) [PMID 32296183]; CEP19 (IntAct/BioGRID) [PMID 32296183].
PRKAR1B interacts with CEP43 (BioGRID) [PMID 33961781]; CFAP184 (BioGRID) [PMID 33961781]; CLU (IntAct) [PMID 31413325]; COX5B (IntAct/BioGRID) [PMID 32296183]; CUL3 (IntAct/BioGRID) [PMID 21145461, 35563538]; DACH1 (IntAct/BioGRID) [PMID 32296183]; DCLRE1C (BioGRID) [PMID 26186194]; DISC1 (IntAct) [PMID 31413325]; DNAJC13 (BioGRID) [PMID 33961781]; DTNB (IntAct/BioGRID) [PMID 32296183]; DUOXA2 (BioGRID) [PMID 33961781]; DUS3L (BioGRID) [PMID 22863883]; DUSP16 (BioGRID) [PMID 33961781]; DYRK1A (BioGRID) [PMID 33961781]; EEF2K (BioGRID) [PMID 22863883]; EEF2KMT (IntAct/BioGRID) [PMID 32296183]; EGFR (IntAct/BioGRID) [PMID 20029029, 31980649]; EGLN3 (BioGRID) [PMID 26972000]; ERMAP (IntAct/BioGRID) [PMID 28514442, 33961781]; ETFA (BioGRID) [PMID 33961781]; ETFB (IntAct/BioGRID) [PMID 28514442, 33961781]; FAM161A (IntAct/BioGRID) [PMID 32296183]; FAM43A (BioGRID) [PMID 33961781]; FAM90A1 (IntAct/BioGRID) [PMID 32296183]; FCHSD2 (IntAct/BioGRID) [PMID 32296183].
PRKAR1B interacts with FGF11 (BioGRID) [PMID 33961781]; FILIP1 (BioGRID) [PMID 33961781]; FRMD1 (BioGRID) [PMID 33961781]; GAS2L2 (IntAct/BioGRID) [PMID 32296183]; GATB (BioGRID) [PMID 33961781]; GLIS2 (IntAct/BioGRID) [PMID 32296183]; GNL3L (IntAct/BioGRID) [PMID 32296183]; GOLGA1 (IntAct/BioGRID) [PMID 32296183]; GOLGA6L2 (BioGRID) [PMID 33961781]; GPKOW (IntAct/BioGRID) [PMID 32296183]; GPR161 (IntAct/BioGRID) [PMID 28514442, 33961781]; GREB1 (BioGRID) [PMID 33961781]; GSK3A (BioGRID) [PMID 33961781, 36779422]; GSK3B (IntAct/BioGRID) [PMID 29568061, 36779422]; GUCA1A (IntAct/BioGRID) [PMID 32296183]; H1-0 (IntAct/BioGRID) [PMID 30021884]; HNRNPL (BioGRID) [PMID 28611215]; IGFN1 (IntAct/BioGRID) [PMID 32296183]; IMPDH1 (BioGRID) [PMID 33961781]; INPP5J (IntAct/BioGRID) [PMID 32296183]; IQCF2 (BioGRID) [PMID 33961781]; KANK2 (IntAct/BioGRID) [PMID 32296183]; KIAA0586 (BioGRID) [PMID 33961781]; KIF5B (IntAct/BioGRID) [PMID 32296183]; KLHL28 (BioGRID) [PMID 33961781].
PRKAR1B interacts with L3MBTL2 (IntAct/BioGRID) [PMID 32296183]; LENG1 (IntAct/BioGRID) [PMID 32296183]; LGMN (BioGRID) [PMID 33961781]; LNX1 (IntAct/BioGRID) [PMID 32296183]; MAP10 (BioGRID) [PMID 33961781]; MBD3 (IntAct/BioGRID) [PMID 32296183]; MCM5 (BioGRID) [PMID 33961781]; MED8 (IntAct/BioGRID) [PMID 32296183]; MLF1 (IntAct/BioGRID) [PMID 26186194, 28514442, 33961781]; MRPS15 (IntAct/BioGRID) [PMID 28514442, 33961781]; MYC (IntAct) [PMID 21150319]; MYH7 (BioGRID) [PMID 33961781]; MYH8 (BioGRID) [PMID 33961781]; MYO15B (BioGRID) [PMID 32296183]; NAPG (IntAct/BioGRID) [PMID 26186194, 28514442, 33961781]; NOX5 (IntAct/BioGRID) [PMID 28514442, 33961781]; NTAQ1 (IntAct/BioGRID) [PMID 32296183]; NUAK1 (IntAct/BioGRID) [PMID 32707033]; NXF1 (IntAct/BioGRID) [PMID 32296183]; PICK1 (BioGRID) [PMID 33961781]; PIGH (BioGRID) [PMID 33961781]; PIK3R3 (IntAct/BioGRID) [PMID 32296183]; PLD1 (BioGRID) [PMID 33961781]; POLE4 (IntAct/BioGRID) [PMID 32296183]; PPP1R9A (HPRD) [PMID 12052877].
PRKAR1B interacts with PREX2 (BioGRID) [PMID 33961781]; PRKAA2 (IntAct/BioGRID) [PMID 32296183]; PRKACA (IntAct/BioGRID) [PMID 23455922, 24605759, 32296183, 32707033, 33957083, 33961781 and 1 more]; PRKACB (IntAct/BioGRID) [PMID 23455922, 28514442, 32707033, 33961781, 36736316]; PRKACG (IntAct/BioGRID) [PMID 28514442, 33961781]; PRKAR1A (IntAct/BioGRID/HPRD) [PMID 8407966, 12634056, 26186194, 28514442, 31980649, 32296183 and 1 more]; PRKAR2B (IntAct/BioGRID) [PMID 26186194, 28514442, 33961781]; PRKCA (BioGRID) [PMID 36736316]; PRPF18 (IntAct/BioGRID) [PMID 32296183]; PRPSAP2 (IntAct/BioGRID) [PMID 28514442, 33961781]; PSMG1 (IntAct/BioGRID) [PMID 32296183]; PTGES3L-AARSD1 (BioGRID) [PMID 33961781]; QRICH1 (IntAct/BioGRID) [PMID 32296183]; RABGGTB (BioGRID) [PMID 26186194, 33961781]; RAI14 (BioGRID) [PMID 33961781]; RAPGEF5 (IntAct/BioGRID) [PMID 28514442, 33961781]; RARG (IntAct/BioGRID) [PMID 32296183]; RIGI (BioGRID) [PMID 32513696]; RUNX1T1 (IntAct/BioGRID) [PMID 32296183]; SAP30BP (IntAct/BioGRID) [PMID 32296183]; SENP3 (BioGRID) [PMID 33961781]; SFRP4 (IntAct/BioGRID) [PMID 26186194, 28514442, 33961781]; SH2D4A (IntAct/BioGRID) [PMID 32296183]; SHC3 (IntAct/BioGRID) [PMID 32296183]; SKP2 (IntAct/BioGRID) [PMID 28514442, 33961781].
PRKAR1B interacts with SLCO1A2 (BioGRID) [PMID 33961781]; SMAD3 (HPRD) [PMID 14966294, 18467503]; SMAD4 (HPRD) [PMID 14966294, 18467503]; SMG9 (IntAct/BioGRID) [PMID 32296183]; SNW1 (IntAct/BioGRID) [PMID 32296183]; STK16 (IntAct/BioGRID) [PMID 32296183]; SULF2 (BioGRID) [PMID 33961781]; SYT11 (BioGRID) [PMID 26186194, 33961781]; SYTL4 (IntAct/BioGRID) [PMID 32296183]; TASOR2 (IntAct/BioGRID) [PMID 32296183]; TEAD4 (IntAct/BioGRID) [PMID 32296183]; TFDP3 (BioGRID) [PMID 33961781]; THG1L (BioGRID) [PMID 22863883]; THRA (IntAct/BioGRID) [PMID 32296183]; TIMP3 (BioGRID) [PMID 33961781]; TRIM25 (BioGRID) [PMID 29117863]; TSGA10IP (IntAct/BioGRID) [PMID 32296183]; TUBB (BioGRID) [PMID 33961781]; TUBB8 (BioGRID) [PMID 33961781]; UACA (IntAct/BioGRID) [PMID 32296183]; UBE2I (IntAct) [PMID 20936779]; VAPA (IntAct/BioGRID) [PMID 28514442, 33961781]; VAPB (IntAct/BioGRID) [PMID 26186194, 28514442, 33961781]; VEZF1 (IntAct/BioGRID) [PMID 32296183]; WNK1 (BioGRID) [PMID 20936779, 33961781].
PRKAR1B interacts with WRN (HPRD) [PMID 12067711]; XPO1 (BioGRID) [PMID 26673895]; ZBTB16 (IntAct/BioGRID) [PMID 32296183]; ZMYND19 (IntAct/BioGRID) [PMID 32296183]; ZNF177 (IntAct/BioGRID) [PMID 32296183]; ZNF329 (IntAct/BioGRID) [PMID 32296183]; ZNF35 (IntAct/BioGRID) [PMID 32296183]; ZNF410 (IntAct/BioGRID) [PMID 32296183]; ZNF507 (BioGRID) [PMID 33961781]; ZNF564 (BioGRID) [PMID 33961781]; ZNF623 (BioGRID) [PMID 33961781]; ZNF746 (BioGRID) [PMID 33961781]; ZNF749 (BioGRID) [PMID 33961781]; ZNF76 (IntAct/BioGRID) [PMID 32296183].